Organism: Mus musculus
Source: TFLink, small-scale evidence

Targets (64):
- Atoh1 (atonal bHLH transcription factor 1): inferred by curator [TRRUST]; PMID 19864427, 29087512
- Axin2 (axin 2): chromatin immunoprecipitation assay, inferred by curator [GTRD, TRRUST]; PMID 29087512, 11940574, 19795391, 27924024
- Bcl2l1 (BCL2-like 1): inferred by curator [TRRUST]; PMID 16339534, 29087512
- Bglap (bone gamma carboxyglutamate protein): inferred by curator [TRRUST]; PMID 29087512, 19175684
- Bglap2 (bone gamma-carboxyglutamate protein 2): inferred by curator [TRRUST]; PMID 29087512, 15526274
- Birc5 (baculoviral IAP repeat-containing 5): inferred by curator [TRRUST]; PMID 16339534, 17005722, 29087512
- Bmp4 (bone morphogenetic protein 4): inferred by curator [TRRUST]; PMID 15907834, 29087512
- Casp3 (caspase 3): inferred by curator [TRRUST]; PMID 26122848, 29087512
- Ccl7 (C-C motif chemokine ligand 7): inferred by curator [TRRUST]; PMID 11118053, 29087512
- Ccn4 (cellular communication network factor 4): inferred by curator [TRRUST]; PMID 29087512, 10716946
- Ccnd1 (cyclin D1): inferred by curator [TRRUST]; PMID 15967802, 15327767, 14712077, 29087512, 11943708, 14500370
- Ccne1 (cyclin E1): inferred by curator [TRRUST]; PMID 15327767, 29087512
- Cdh1 (cadherin 1): inferred by curator [TRRUST]; PMID 21539829, 29087512
- Cdx1 (caudal type homeobox 1): chromatin immunoprecipitation assay, inferred by curator [GTRD, TRRUST]; PMID 12242722, 29087512, 27924024, 12446687
- Cdx2 (caudal type homeobox 2): inferred by curator [TRRUST]; PMID 29087512, 18655789
- Cdx4 (caudal type homeobox 4): inferred by curator [TRRUST]; PMID 16309666, 29087512
- Cyp19a1 (cytochrome P450, family 19, subfamily a, polypeptide 1): inferred by curator [TRRUST]; PMID 19176883, 29087512
- Cyp2b10 (cytochrome P450, family 2, subfamily b, polypeptide 10): inferred by curator [TRRUST]; PMID 29087512, 15471898
- E2f1 (E2F transcription factor 1): inferred by curator [TRRUST]; PMID 19900401, 29087512
- Ephb2 (Eph receptor B2): inferred by curator [TRRUST]; PMID 29087512, 12408869
- Fas (Fas cell surface death receptor): inferred by curator [TRRUST]; PMID 18453577, 29087512
- Fgf8 (fibroblast growth factor 8): inferred by curator [TRRUST]; PMID 29087512, 22902740
- Fgfbp1 (fibroblast growth factor binding protein 1): inferred by curator [TRRUST]; PMID 14678957, 29087512
- Foxa2 (forkhead box A2): inferred by curator [TRRUST]; PMID 29087512, 16040629
- Foxj1 (forkhead box J1): inferred by curator [TRRUST]; PMID 18723525, 29087512
- Gast (gastrin): inferred by curator [TRRUST]; PMID 15292219, 29087512, 16139800
- Gja1 (gap junction protein, alpha 1): inferred by curator [TRRUST]; PMID 19841066, 29087512, 11943708
- Glul (glutamate-ammonia ligase): inferred by curator [TRRUST]; PMID 12447692, 29087512
- Grem2 (gremlin 2, DAN family BMP antagonist): inferred by curator [TRRUST]; PMID 17222801, 29087512
- Ihh (Indian hedgehog): inferred by curator [TRRUST]; PMID 29087512, 16818445
- Inha (inhibin alpha): inferred by curator [TRRUST]; PMID 12732619, 29087512
- Isl1 (ISL1 transcription factor, LIM/homeodomain): inferred by curator [TRRUST]; PMID 29087512, 17519333
- Lect2 (leukocyte cell-derived chemotaxin 2): inferred by curator [TRRUST]; PMID 15239100, 29087512
- Lef1 (lymphoid enhancer binding factor 1): inferred by curator [TRRUST]; PMID 12095232, 29087512
- Lhb (luteinizing hormone beta): inferred by curator [TRRUST]; PMID 29087512, 17244763
- Met (met proto-oncogene, receptor tyrosine kinase): inferred by curator [TRRUST]; PMID 19118010, 29087512
- Mitf (melanogenesis associated transcription factor): inferred by curator [TRRUST]; PMID 29087512, 19553286
- Mmp13 (matrix metallopeptidase 13): inferred by curator [TRRUST]; PMID 29087512, 17971297
- Mmp7 (matrix metallopeptidase 7): inferred by curator [TRRUST]; PMID 11158322, 15817151, 11943708, 10362259, 29087512
- Myc (Myc proto-oncogene, bHLH transcription factor): inferred by curator [TRRUST]; PMID 14500370, 29087512, 15576399
- Mycn (Mycn proto-oncogene, bHLH transcription factor): inferred by curator [TRRUST]; PMID 15907834, 29087512
- Myf5 (myogenic factor 5): inferred by curator [TRRUST]; PMID 16936075, 29087512
- Nanog (Nanog homeobox): inferred by curator [TRRUST]; PMID 29087512, 17196549
- Neurog1 (neurogenin 1): inferred by curator [TRRUST]; PMID 29087512, 15031118
- Nr0b1 (nuclear receptor subfamily 0, group B, member 1): inferred by curator [TRRUST]; PMID 29087512, 12554773
- Otx2 (orthodenticle homeobox 2): inferred by curator [TRRUST]; PMID 29087512, 19553286
- Pdgfra (platelet derived growth factor receptor, alpha polypeptide): inferred by curator [TRRUST]; PMID 21539829, 29087512
- Pitx2 (paired-like homeodomain transcription factor 2): inferred by curator [TRRUST]; PMID 29087512, 14636578
- Pml (promyelocytic leukemia): inferred by curator [TRRUST]; PMID 29087512, 12384561
- Ppard (peroxisome proliferator activator receptor delta): inferred by curator [TRRUST]; PMID 11943708, 29087512
- Ptgs2 (prostaglandin-endoperoxide synthase 2): inferred by curator [TRRUST]; PMID 17945188, 29087512, 10884377, 15592796
- Rapsn (receptor-associated protein of the synapse): inferred by curator [TRRUST]; PMID 18541538, 29087512
- Runx2 (runt related transcription factor 2): inferred by curator [TRRUST]; PMID 29087512, 16043491
- Slc2a1 (solute carrier family 2 (facilitated glucose transporter), member 1): inferred by curator [TRRUST]; PMID 19129494, 29087512
- Sltm (SAFB-like, transcription modulator): inferred by curator [TRRUST]; PMID 19118010, 29087512
- Smc3 (structural maintenance of chromosomes 3): inferred by curator [TRRUST]; PMID 12651860, 29087512
- Tbx3 (T-box 3): inferred by curator [TRRUST]; PMID 17283120, 29087512
- Tcf4 (transcription factor 4): inferred by curator [TRRUST]; PMID 11943708, 29087512, 10489374
- Tcf7l2 (transcription factor 7 like 2, T cell specific, HMG box): inferred by curator [TRRUST]; PMID 11943708, 29087512, 10489374
- Twist1 (twist basic helix-loop-helix transcription factor 1): inferred by curator [TRRUST]; PMID 12702582, 23095887, 29087512
- Vegfa (vascular endothelial growth factor A): inferred by curator [TRRUST]; PMID 29087512, 12810642
- Vegfd (vascular endothelial growth factor D): inferred by curator [TRRUST]; PMID 29087512, 12920128
- Wnt1 (WNT family member 1): inferred by curator [TRRUST]; PMID 11262227, 29087512
- Wnt4 (WNT family member 4): inferred by curator [TRRUST]; PMID 29087512, 22902740

Transcription factor: Ctnnb1 (catenin beta 1)
